# PANK3

Organism: Homo sapiens
Source: miEAA, miRTarBase mature

microRNAs (105):
hsa-let-7f-2-3p, hsa-miR-100-5p, hsa-miR-106b-5p, hsa-miR-1184, hsa-miR-1185-1-3p, hsa-miR-1185-2-3p, hsa-miR-1226-3p, hsa-miR-1236-3p, hsa-miR-1277-5p, hsa-miR-1294, hsa-miR-1304-3p, hsa-miR-1343-3p, hsa-miR-140-5p, hsa-miR-142-3p, hsa-miR-154-3p, hsa-miR-17-5p, hsa-miR-183-5p, hsa-miR-186-5p, hsa-miR-199a-5p, hsa-miR-199b-5p, hsa-miR-202-5p, hsa-miR-20a-5p, hsa-miR-20b-5p, hsa-miR-218-5p, hsa-miR-221-3p,
hsa-miR-222-3p, hsa-miR-26b-5p, hsa-miR-3065-5p, hsa-miR-3117-5p, hsa-miR-3127-3p, hsa-miR-3133, hsa-miR-3140-3p, hsa-miR-3163, hsa-miR-3164, hsa-miR-3183, hsa-miR-320a-3p, hsa-miR-337-3p, hsa-miR-340-5p, hsa-miR-365a-3p, hsa-miR-365b-3p, hsa-miR-3685, hsa-miR-3688-3p, hsa-miR-369-3p, hsa-miR-374a-5p, hsa-miR-374b-5p, hsa-miR-384, hsa-miR-3919, hsa-miR-4280, hsa-miR-4282, hsa-miR-4418,
hsa-miR-4641, hsa-miR-4719, hsa-miR-4723-3p, hsa-miR-4756-3p, hsa-miR-4778-3p, hsa-miR-4795-3p, hsa-miR-4797-5p, hsa-miR-485-3p, hsa-miR-487a-3p, hsa-miR-487a-5p, hsa-miR-487b-5p, hsa-miR-496, hsa-miR-509-3-5p, hsa-miR-509-5p, hsa-miR-5093, hsa-miR-512-5p, hsa-miR-5193, hsa-miR-519d-3p, hsa-miR-539-3p, hsa-miR-5571-5p, hsa-miR-5580-3p, hsa-miR-5692b, hsa-miR-5692c, hsa-miR-578, hsa-miR-6073,
hsa-miR-627-3p, hsa-miR-643, hsa-miR-6512-3p, hsa-miR-660-3p, hsa-miR-6720-5p, hsa-miR-6736-3p, hsa-miR-6756-3p, hsa-miR-6769b-3p, hsa-miR-6783-3p, hsa-miR-6787-3p, hsa-miR-6791-3p, hsa-miR-6801-5p, hsa-miR-6819-3p, hsa-miR-6820-3p, hsa-miR-6826-3p, hsa-miR-6829-3p, hsa-miR-6832-3p, hsa-miR-6849-3p, hsa-miR-6852-5p, hsa-miR-6875-3p, hsa-miR-6877-3p, hsa-miR-6885-3p, hsa-miR-6890-3p, hsa-miR-7156-3p, hsa-miR-759,
hsa-miR-7855-5p, hsa-miR-8074, hsa-miR-8076, hsa-miR-93-5p, hsa-miR-939-3p
